Organism: Homo sapiens
Source: Enrichr library PFOCR Pathways 2023
Set type: genes read from a pathway figure of a published paper
Resource: https://pfocr.wikipathways.org/

Genes (10):
- BAD (BCL2 associated agonist of cell death)
- BCR (BCR activator of RhoGEF and GTPase)
- C2 (complement C2)
- CD19 (CD19 molecule)
- MTOR (mechanistic target of rapamycin kinase)
- MYB (MYB proto-oncogene, transcription factor)
- PTEN (phosphatase and tensin homolog)
- RAC1 (Rac family small GTPase 1)
- RAF1 (Raf-1 proto-oncogene, serine/threonine kinase)
- SYK (spleen associated tyrosine kinase)

Gene list: PMC7838196 F8
Study: PMC7838196
